Relations of Homo sapiens DUSP9 in curated interaction databases, through Pathway Commons

DUSP9 interacts with AATK (IntAct/BioGRID) [PMID 28065597]; AFG3L2 (BioGRID) [PMID 28675297]; AKAP10 (BioGRID) [PMID 28675297]; AP1AR (BioGRID) [PMID 27432908]; ARF5 (BioGRID) [PMID 27432908]; ARL10 (BioGRID) [PMID 27432908, 28675297]; ARL8B (BioGRID) [PMID 27432908]; CANX (BioGRID) [PMID 28675297]; CDK4 (IntAct/BioGRID) [PMID 21988832]; CIAO2B (BioGRID) [PMID 23891004]; CYB5B (BioGRID) [PMID 27432908]; DDOST (BioGRID) [PMID 28675297]; DUSP6 (BioGRID) [PMID 27432908, 28675297]; DUSP7 (IntAct/BioGRID) [PMID 26186194, 28514442, 33961781]; EGLN3 (BioGRID) [PMID 26972000]; ELP1 (IntAct/BioGRID) [PMID 27432908, 27880917]; ELP2 (IntAct/BioGRID) [PMID 27880917]; ELP3 (IntAct/BioGRID) [PMID 27432908, 27880917]; FCGRT (IntAct/BioGRID) [PMID 28514442, 33961781]; FLAD1 (BioGRID) [PMID 28675297]; FOXB1 (IntAct/BioGRID) [PMID 25609649]; GLRX3 (BioGRID) [PMID 27432908]; GNA11 (BioGRID) [PMID 27432908]; GNAI2 (BioGRID) [PMID 28675297]; GNAI3 (BioGRID) [PMID 28675297].
DUSP9 interacts with GNB1 (BioGRID) [PMID 27432908]; GOLPH3 (BioGRID) [PMID 27432908]; GSK3B (IntAct/BioGRID) [PMID 21988832]; HMOX2 (BioGRID) [PMID 27432908]; HNRNPCL2 (BioGRID) [PMID 33961781]; HNRNPH1 (BioGRID) [PMID 26760575]; HRAS (BioGRID) [PMID 27432908]; HSCB (IntAct/BioGRID) [PMID 28380382]; IMMT (BioGRID) [PMID 28675297]; LTN1 (IntAct/BioGRID) [PMID 27880917]; M6PR (BioGRID) [PMID 27432908]; MAPK1 (IntAct/BioGRID/HPRD) [PMID 9596579, 11988087, 21908610, 27432908, 27880917, 28675297 and 2 more]; MAPK10 (BioGRID) [PMID 9596579]; MAPK11 (IntAct/BioGRID) [PMID 23602568, 27432908, 27880917, 28675297]; MAPK14 (IntAct/BioGRID/HPRD) [PMID 9596579, 11988087, 21908610, 23602568, 26186194, 27432908 and 6 more]; MAPK3 (IntAct/BioGRID/HPRD) [PMID 11988087, 25241761, 27432908, 27880917, 28675297, 32707033]; MBLAC2 (BioGRID) [PMID 27432908]; MMS19 (BioGRID) [PMID 22678362]; NDUFAF3 (BioGRID) [PMID 27432908]; NME3 (BioGRID) [PMID 27432908]; NUDT10 (BioGRID) [PMID 27432908]; NUP155 (BioGRID) [PMID 28675297]; OTULIN (BioGRID) [PMID 27432908]; PARK7 (BioGRID) [PMID 27432908]; PFDN1 (BioGRID) [PMID 27432908].
DUSP9 interacts with PFDN2 (BioGRID) [PMID 27432908]; PFDN4 (BioGRID) [PMID 27432908, 28675297]; PFDN5 (BioGRID) [PMID 27432908, 28675297]; PFDN6 (BioGRID) [PMID 27432908]; PGRMC1 (BioGRID) [PMID 27432908, 28675297, 31067491]; PLCG1 (BioGRID) [PMID 28675297]; PON2 (BioGRID) [PMID 28675297]; PPIA (BioGRID) [PMID 27432908]; PPIAL4A (BioGRID) [PMID 27432908]; PPIAL4C (BioGRID) [PMID 27432908]; PPP2CA (BioGRID) [PMID 28675297]; PPP2R1A (BioGRID) [PMID 28675297]; PPP2R2D (BioGRID) [PMID 28675297]; PRAF2 (BioGRID) [PMID 27432908]; PRIM1 (IntAct/BioGRID) [PMID 27880917]; PRIM2 (IntAct/BioGRID) [PMID 27432908, 27880917]; PRKAA1 (BioGRID) [PMID 28675297]; PSMD10 (BioGRID) [PMID 27432908]; PSME3 (BioGRID) [PMID 28675297]; PTRH2 (BioGRID) [PMID 27432908]; QKI (BioGRID) [PMID 33961781]; RAB5A (BioGRID) [PMID 27432908, 28675297]; RAB5B (BioGRID) [PMID 27432908]; RAB5C (BioGRID) [PMID 27432908, 28675297]; RAC3 (BioGRID) [PMID 27432908].
DUSP9 interacts with RAP1A (BioGRID) [PMID 27432908]; RRAS (BioGRID) [PMID 27432908]; SDHA (BioGRID) [PMID 27432908]; SEC63 (BioGRID) [PMID 28675297]; SLC3A2 (BioGRID) [PMID 28675297]; SRM (BioGRID) [PMID 27432908]; STK4 (IntAct) [PMID 23386615]; TMEM11 (BioGRID) [PMID 27432908]; TMEM97 (BioGRID) [PMID 27432908]; TMUB1 (BioGRID) [PMID 27432908]; TMX3 (BioGRID) [PMID 28675297]; UBAC2 (BioGRID) [PMID 27432908]; VAPA (BioGRID) [PMID 27432908]; VAPB (BioGRID) [PMID 27432908]; VBP1 (BioGRID) [PMID 27432908, 28675297]; VCP (BioGRID) [PMID 23383273]; WDR73 (BioGRID) [PMID 27432908]; ZRANB1 (BioGRID) [PMID 35944360].